InterPro Predicted Protein Domain Annotations
Organism: Homo sapiens
Source: Harmonizome
Protein domains predicted for gene products based on sequence similarity to known domain signatures

SPCS1 (Microsomal signal peptidase 12kDa subunit)
CD40LG (CD40 ligand)
STRBP (Spermatid perinuclear RNA-binding protein)
CT45A1, CT45A3, INTS6L, INTS6, LOC102723631, SAGE1 (INTS6/SAGE1/DDX26B/CT45, C-terminal)
EXOC3, EXOC3L1, EXOC3L2, EXOC3L4, TNFAIP2 (Exocyst complex component Sec6)
EIF6 (Translation initiation factor IF6)
AHCY, AHCYL1, AHCYL2 (S-adenosyl-L-homocysteine hydrolase, conserved site)
POLG, POLQ (DNA-directed DNA polymerase, family A, conserved site)
RCL1, RTCA (RNA 3'-terminal phosphate cyclase-like, conserved site)
PBDC1 (Uncharacterised protein family UPF0368, metazoa/fungi)
TOP1, TOP1MT (DNA topoisomerase I, DNA binding, eukaryotic-type)
GTSE1, PSRC1 (Proline/serine-rich coiled-coil protein 1/G2 and S phase-expressed protein 1)
RPS20 (Ribosomal protein S10, eukaryotic/archaeal)
ADGRL3 (GPCR, family 2, latrophilin, type 3)
MYOZ1, MYOZ2, MYOZ3 (Myozenin)
SLC28A1, SLC28A2, SLC28A3 (Concentrative nucleoside transporter C-terminal domain)
GTPBP4 (Nucleolar GTP-binding protein 1, Rossman-fold domain)
MRPL16, RPL10, RPL10L (Ribosomal protein L10e/L16)
MTHFR, PRODH, PRODH2 (FAD-linked oxidoreductase-like)
RNGTT (mRNA capping enzyme, C-terminal)
POLRMT (DNA-directed RNA polymerase, phage-type)
FAM120B (Constitutive coactivator of PPAR-gamma)
ERCC4 (DNA repair protein)
ACP7 (Iron/zinc purple acid phosphatase-like C-terminal domain)
MMS19 (MMS19, C-terminal)
OXCT1, OXCT2 (3-oxoacid CoA-transferase, subunit A)
CCT6A, CCT6B (T-complex protein 1, zeta subunit)
TRPV3 (Transient receptor potential channel, vanilloid 3)
TOMM7 (Mitochondrial import receptor subunit TOM7)
ATP2B1 (Plasma membrane calcium-transporting ATPase 1)
